GO term: glutathione-dependent sulfide quinone oxidoreductase activity
Species: Gallus gallus
Database: Gene Ontology annotations
Description: Catalysis of the reaction: a quinone + glutathione + H+ + hydrogen sulfide = a quinol + S-sulfanylglutathione.
Identifier: GO:0106436
Parent terms: is a oxidoreductase activity, acting on a sulfur group of donors, quinone or similar compound as acceptor
Aspect: molecular function
Evidence codes: IEA electronic annotation

Genes annotated directly (1):
- SQOR (sulfide quinone oxidoreductase): enables, IEA
